Organism: Homo sapiens
Source: DisGeNET, all sources
Class: Disease or Syndrome

Score 0.3 or more (5):
- PTEN (phosphatase and tensin homolog)
- CDKN1C (cyclin dependent kinase inhibitor 1C)
- CSRP1 (cysteine and glycine rich protein 1)
- DDX1 (DEAD-box helicase 1)
- CELSR2 (cadherin EGF LAG seven-pass G-type receptor 2)

Score below 0.1, mostly text-mined (138):
- ESR1 (estrogen receptor 1)
- TP53 (tumor protein p53)
- MSH2 (mutS homolog 2)
- KRAS (KRas proto-oncogene, GTPase)
- PGR (progesterone receptor)
- BCL2 (BCL2 apoptosis regulator)
- CDKN2A (cyclin dependent kinase inhibitor 2A)
- CTNNB1 (catenin beta 1)
- MLH1 (mutL homolog 1)
- RPL36A (ribosomal protein L36a)
- HSD17B7 (hydroxysteroid 17-beta dehydrogenase 7)
- ERRFI1 (ERBB receptor feedback inhibitor 1)
- ADM (adrenomedullin)
- APC (APC regulator of Wnt signaling pathway)
- AR (androgen receptor)
- CYP2B6 (cytochrome P450 family 2 subfamily B member 6)
- CYP19A1 (cytochrome P450 family 19 subfamily A member 1)
- ESR2 (estrogen receptor 2)
- GABPA (GA binding protein transcription factor subunit alpha)
- GLI1 (GLI family zinc finger 1)
- IGF1 (insulin like growth factor 1)
- MRC1 (mannose receptor C-type 1)
- NFE2L2 (NFE2 like bZIP transcription factor 2)
- SERPINF1 (serpin family F member 1)
- POU5F1 (POU class 5 homeobox 1)
- PTGS2 (prostaglandin-endoperoxide synthase 2)
- S100A9 (S100 calcium binding protein A9)
- ARID1A (AT-rich interaction domain 1A)
- ADIPOQ (adiponectin, C1Q and collagen domain containing)
- CDK2AP2 (cyclin dependent kinase 2 associated protein 2)
- SUB1 (SUB1 regulator of transcription)
- RPP14 (ribonuclease P/MRP subunit p14)
- LAMTOR2 (late endosomal/lysosomal adaptor, MAPK and MTOR activator 2)
- SF3B6 (splicing factor 3b subunit 6)
- POU5F1P3 (POU class 5 homeobox 1 pseudogene 3)
- POU5F1P4 (POU class 5 homeobox 1 pseudogene 4)
- H3P8 (H3 histone pseudogene 8)
- AMH (anti-Mullerian hormone)
- APOE (apolipoprotein E)
- STS (steroid sulfatase)
- ATM (ATM serine/threonine kinase)
- CCND1 (cyclin D1)
- CASP3 (caspase 3)
- CCNB1 (cyclin B1)
- CCND3 (cyclin D3)
- CDK2 (cyclin dependent kinase 2)
- CDK4 (cyclin dependent kinase 4)
- CDK6 (cyclin dependent kinase 6)
- COMT (catechol-O-methyltransferase)
- CREBBP (CREB binding lysine acetyltransferase)
- CYP1A1 (cytochrome P450 family 1 subfamily A member 1)
- CYP11A1 (cytochrome P450 family 11 subfamily A member 1)
- CYP17A1 (cytochrome P450 family 17 subfamily A member 1)
- AKR1C1 (aldo-keto reductase family 1 member C1)
- DNMT1 (DNA methyltransferase 1)
- EIF4E (eukaryotic translation initiation factor 4E)
- EPHB4 (EPH receptor B4)
- MTOR (mechanistic target of rapamycin kinase)
- GJA1 (gap junction protein alpha 1)
- GJB1 (gap junction protein beta 1)
- GJB2 (gap junction protein beta 2)
- GLI2 (GLI family zinc finger 2)
- GLI3 (GLI family zinc finger 3)
- GNRH1 (gonadotropin releasing hormone 1)
- GNRH2 (gonadotropin releasing hormone 2)
- HFE (homeostatic iron regulator)
- HMOX1 (heme oxygenase 1)
- HOXA10 (homeobox A10)
- HPN (hepsin)
- IFI27 (interferon alpha inducible protein 27)
- IGF2 (insulin like growth factor 2)
- IL2 (interleukin 2)
- INSR (insulin receptor)
- KCNH2 (potassium voltage-gated channel subfamily H member 2)
- RPSA (ribosomal protein SA)
- LCN2 (lipocalin 2)
- LEP (leptin)
- MMP1 (matrix metallopeptidase 1)
- MMP2 (matrix metallopeptidase 2)
- MT-CO2 (mitochondrially encoded cytochrome c oxidase II)
- OVGP1 (oviductal glycoprotein 1)
- PAK1 (p21 (RAC1) activated kinase 1)
- PAX2 (paired box 2)
- PIK3CA (phosphatidylinositol-4,5-bisphosphate 3-kinase catalytic subunit alpha)
- PKM (pyruvate kinase M1/2)
- PPARA (peroxisome proliferator activated receptor alpha)
- PRKCD (protein kinase C delta)
- MAPK3 (mitogen-activated protein kinase 3)
- PRL (prolactin)
- PSMD9 (proteasome 26S subunit, non-ATPase 9)
- RARB (retinoic acid receptor beta)
- RBL2 (RB transcriptional corepressor like 2)
- RBP1 (retinol binding protein 1)
- OPN1LW (opsin 1, long wave sensitive)
- SFRP4 (secreted frizzled related protein 4)
- SPRR2F (small proline rich protein 2F)
- SRC (SRC proto-oncogene, non-receptor tyrosine kinase)
- ST14 (ST14 transmembrane serine protease matriptase)
- STAT3 (signal transducer and activator of transcription 3)
- SULT1E1 (sulfotransferase family 1E member 1)
- TERT (telomerase reverse transcriptase)
- TFF3 (trefoil factor 3)
- TNF (tumor necrosis factor)
- TSC2 (TSC complex subunit 2)
- SCGB1A1 (secretoglobin family 1A member 1)
- VHL (von Hippel-Lindau tumor suppressor)
- NCOA3 (nuclear receptor coactivator 3)
- AKR1C3 (aldo-keto reductase family 1 member C3)
- NCOA1 (nuclear receptor coactivator 1)
- KAT2B (lysine acetyltransferase 2B)
- SQSTM1 (sequestosome 1)
- KLF4 (KLF transcription factor 4)
- CHST3 (carbohydrate sulfotransferase 3)
- NCOR2 (nuclear receptor corepressor 2)
- KLK4 (kallikrein related peptidase 4)
- HS3ST2 (heparan sulfate-glucosamine 3-sulfotransferase 2)
- CHAF1A (chromatin assembly factor 1 subunit A)
- ZNRD2 (zinc ribbon domain containing 2)
- DCTN6 (dynactin subunit 6)
- RASSF1 (Ras association domain family member 1)
- TMEFF2 (transmembrane protein with EGF like and two follistatin like domains 2)
- TMED7 (transmembrane p24 trafficking protein 7)
- PAG1 (phosphoprotein membrane anchor with glycosphingolipid microdomains 1)
- PBK (PDZ binding kinase)
- MMP26 (matrix metallopeptidase 26)
- PCBP4 (poly(rC) binding protein 4)
- PNPLA2 (patatin like domain 2, triacylglycerol lipase)
- NANOG (Nanog homeobox)
- HTRA3 (HtrA serine peptidase 3)
- TAS2R63P (taste 2 receptor member 63, pseudogene)
- TICAM2 (TIR domain containing adaptor molecule 2)
- MALAT1 (metastasis associated lung adenocarcinoma transcript 1)
- MIR181A2 (microRNA 181a-2)
- CD24 (CD24 molecule)
- TMED7-TICAM2 (TMED7-TICAM2 readthrough)
- MTCO2P12 (MT-CO2 pseudogene 12)
- H3P23 (H3 histone pseudogene 23)
- H3P10 (H3 histone pseudogene 10)

Disease: Endometrial Hyperplasia
UMLS: C0014173
